Organism: Homo sapiens
Source: miEAA, miRPathDB GO Cellular component mature

microRNAs (56):
- hsa-miR-1-3p
- hsa-miR-100-5p
- hsa-miR-10a-5p
- hsa-miR-124-3p
- hsa-miR-125b-5p
- hsa-miR-1260b
- hsa-miR-1296-5p
- hsa-miR-133b
- hsa-miR-149-5p
- hsa-miR-155-5p
- hsa-miR-15a-5p
- hsa-miR-15b-5p
- hsa-miR-16-5p
- hsa-miR-17-3p
- hsa-miR-186-5p
- hsa-miR-18a-3p
- hsa-miR-193b-3p
- hsa-miR-195-5p
- hsa-miR-214-3p
- hsa-miR-218-5p
- hsa-miR-22-3p
- hsa-miR-222-3p
- hsa-miR-23b-3p
- hsa-miR-30a-5p
- hsa-miR-30c-5p
- hsa-miR-3126-5p
- hsa-miR-3200-3p
- hsa-miR-324-3p
- hsa-miR-324-5p
- hsa-miR-331-3p
- hsa-miR-34a-5p
- hsa-miR-3659
- hsa-miR-3663-3p
- hsa-miR-378a-3p
- hsa-miR-423-3p
- hsa-miR-4468
- hsa-miR-451a
- hsa-miR-4525
- hsa-miR-4697-3p
- hsa-miR-4787-5p
- hsa-miR-484
- hsa-miR-493-3p
- hsa-miR-497-5p
- hsa-miR-5010-5p
- hsa-miR-615-3p
- hsa-miR-6781-5p
- hsa-miR-6805-5p
- hsa-miR-6822-3p
- hsa-miR-6847-5p
- hsa-miR-6875-5p
- hsa-miR-744-5p
- hsa-miR-760
- hsa-miR-877-3p
- hsa-miR-9-5p
- hsa-miR-92a-3p
- hsa-miR-935

microRNA set: extracellular exosome
